GO Molecular Function 2018
Organism: Danio rerio
Source: FishEnrichr
Each entry lists genes annotated to a Gene Ontology molecular function.

deoxynucleoside kinase activity (GO:0019136): zgc:110540, tk1, ndufa10, dck, tk2, dguok
kinesin binding (GO:0019894): ift88, si:dkey-17m8, ap1ar, mapk8ip3, sptbn5, spag9a
G-protein coupled purinergic nucleotide receptor activity (GO:0045028): gpr171, LOC793750, gpr34b, ptafr, p2ry12, p2ry13
ribosomal protein S6 kinase activity (GO:0004711): rps6kb1b, rps6kal, rps6ka2, rps6ka1, rps6ka3a, rps6ka3b, rps6kb1a
scavenger receptor activity (GO:0005044): notch1b, crb1, crb2a, crb2b, jag2b
procollagen-proline 4-dioxygenase activity (GO:0004656): p4ha1a, p4ha1b, zgc:152670, p4ha3, p4ha2, p4htma, p4htmb
aldehyde dehydrogenase (NAD) activity (GO:0004029): aldh1a3, aldh9a1a.1, aldh9a1b, aldh2, aldh1a2, adh8b, aldh1l2, aldh1l1
receptor antagonist activity (GO:0048019): dkk1a, dkk3b, dkk2, dkk3a, dkk1b, wfikkn2a, wfikkn2b
superoxide-generating NADPH oxidase activator activity (GO:0016176): noxo1b, ncf4, sh3pxd2b, sh3pxd2ab, ncf1, noxo1a, sh3pxd2aa
calcium-dependent phospholipase A2 activity (GO:0047498): pla2g4ab, pla2g4aa, zgc:101699, si:ch73-55i23, pla2g4f
enoyl-CoA hydratase activity (GO:0004300): hadhab, hadhaa, auh, echdc2, acat2, eci1, echs1, echdc1
four-way junction helicase activity (GO:0009378): blm, wrn, recql4, recql, recql5
spectrin binding (GO:0030507): add1, add3b, add3a, sptbn5, add2
ribonuclease P activity (GO:0004526): pop7, si:dkeyp-33b5, rpp30, pop4, rpp21, pop1
MAP kinase kinase kinase kinase activity (GO:0008349): map4k3a, map4k3b, map4k2, map4k6, map4k5
JUN kinase kinase kinase activity (GO:0004706): map3k10, map3k21, map3k12, ripk2, ripk1l, si:ch211-45c16, map3k9
FK506 binding (GO:0005528): fkbp1b, fkbp1ab, fkbp1aa, fkbp5, fkbp4
proton-transporting ATP synthase activity, rotational mechanism (GO:0046933): atp5mc1, atp5f1d, atp5pb, atp5pd, atp5mc3a, atp5mc3b, atp5mg
neurexin family protein binding (GO:0042043): nlgn4xa, nlgn2b, nlgn3b, nlgn2a, nlgn3a, cel.1, nlgn1, nlgn4xb
BMP receptor binding (GO:0070700): bmp4, bmp5, bmp8a, bmp7a, bmp7b, bmp2a, bmp2b, bmp6
nucleosomal DNA binding (GO:0031492): si:dkey-108k21, zgc:173552, h3f3a, zgc:113984, cenpa
dolichyl-diphosphooligosaccharide-protein glycotransferase activity (GO:0004579): magt1, rpn2, rpn1, tusc3, stt3b, ddost
telethonin binding (GO:0031433): LOC108190739, myoz2a, myoz3a, myoz1b, myoz1a, myoz2b
single-stranded DNA exodeoxyribonuclease activity (GO:0008297): pole, zgc:110269, exo5, eri2, exo1, meiob, mgme1, fen1
glucocorticoid receptor binding (GO:0035259): LOC103911606, nr4a3, nr4a2b, nrip1a, nrip1b, nr4a2a, nr4a1
potassium:proton antiporter activity (GO:0015386): slc9a2, slc9a8, slc9a7, slc9a6a, slc9a6b, nherf1a, slc9a5
triglyceride lipase activity (GO:0004806): dagla, si:ch211-93f2, ddhd2, cel.1, pnpla3, pnpla2, ces2a
tRNA-specific adenosine deaminase activity (GO:0008251): adarb1a, adarb1b, adarb2, adar, adad2, adat2, adad1
GKAP/Homer scaffold activity (GO:0030160): shank1, si:ch1073-450f2, shank3b, shank3a, shank2b
type II transforming growth factor beta receptor binding (GO:0005114): tgfb3, tgfb2, tgfb1b, tgfb1a, tgfb5
ATP-dependent peptidase activity (GO:0004176): yme1l1a, yme1l1b, clpxb, clpxa, lonp1
Rac guanyl-nucleotide exchange factor activity (GO:0030676): eps8a, prex2, prex1, eps8l3b, eps8l3a, eps8l1b
inositol phosphate phosphatase activity (GO:0052745): inpp5ka, minpp1b, inpp5kb, minpp1a, inpp5b, ocrl
endodeoxyribonuclease activity, producing 3'-phosphomonoesters (GO:0016889): slx4, mus81, spo11, dnase2, dnase2b, eme2, eme1
telomerase RNA binding (GO:0070034): smg5, tert, smg7, smg6, nop10
AMP-activated protein kinase activity (GO:0004679): nuak1b, nuak1a, nuak2, prkab1b, prkab1a
calcium-dependent ATPase activity (GO:0030899): tnnt2e, tnnt2d, tnnt2c, tnnt1, tnnt2b, tnnt2a, tnnt3b, tnnt3a
exopeptidase activity (GO:0008238): npepps, ace, ace2, zgc:110239, blmh, tpp1, cpa6
methylenetetrahydrofolate dehydrogenase (NADP+) activity (GO:0004488): mthfd2, mthfd2l, mthfd1l, mthfd1a, mthfd1b
enhancer binding (GO:0035326): lef1, foxn4, twist1b, klf6a, klf7b
